Organism: Homo sapiens
Source: miEAA, miRTarBase mature

microRNAs (1):
- hsa-miR-375-3p

microRNA set: PIK3IP1
